Set: cochlea development
Species: Homo sapiens
Database: Harmonizome dataset GO Biological Process Annotations 2015
Description: The progression of the cochlea over time from its formation to the mature structure. The cochlea is the snail-shaped portion of the inner ear that is responsible for the detection of sound. (Gene Ontology, GO_0090102)
Link: http://amigo.geneontology.org/amigo/term/GO:0090102
Set type: biological process

Genes (18):
- ATP2B2 (ATPase plasma membrane Ca2+ transporting 2)
- CDH1 (cadherin 1)
- CECR2 (CECR2 histone acetyl-lysine reader)
- DCHS1 (dachsous cadherin-related 1)
- FGFR3 (fibroblast growth factor receptor 3)
- GABRA5 (gamma-aminobutyric acid type A receptor subunit alpha5)
- GABRB2 (gamma-aminobutyric acid type A receptor subunit beta2)
- GABRB3 (gamma-aminobutyric acid type A receptor subunit beta3)
- HES1 (hes family bHLH transcription factor 1)
- HEY2 (hes related family bHLH transcription factor with YRPW motif 2)
- HOXA1 (homeobox A1)
- IFT88 (intraflagellar transport 88)
- KCNK3 (potassium two pore domain channel subfamily K member 3)
- KCNK9 (potassium two pore domain channel subfamily K member 9)
- NTRK3 (neurotrophic receptor tyrosine kinase 3)
- PAX2 (paired box 2)
- RPGRIP1L (RPGRIP1 like)
- SLITRK6 (SLIT and NTRK like family member 6)
